Organism: Homo sapiens
Source: DSigDB
Evidence: ChEMBL activity

Targets (1):
- TSHR (thyroid stimulating hormone receptor): Potency 10.0 nM

Compound: Dinoprostone
